# MELAS syndrome

Organism: Homo sapiens
Source: GenCC gene-disease validity submissions

Genes (10):
- MT-ND6 (mitochondrially encoded NADH dehydrogenase 6): supportive (mitochondrial, Orphanet) PMID:11781695
- MT-ND5 (mitochondrially encoded NADH dehydrogenase 5): supportive (mitochondrial, Orphanet) PMID:18587274 PMID:20301411
- MT-CO1 (mitochondrially encoded cytochrome c oxidase I): supportive (mitochondrial, Orphanet) PMID:19568996 PMID:22832341
- MT-TS1 (mitochondrially encoded tRNA serine 1 (UCN)): supportive (mitochondrial, Orphanet) PMID:17894844
- MT-TL1 (mitochondrially encoded tRNA leucine 1 (UUA/G)): supportive (mitochondrial, Orphanet) PMID:20301411
- MT-ND1 (mitochondrially encoded NADH dehydrogenase 1): supportive (mitochondrial, Orphanet) PMID:15657614
- MT-CO2 (mitochondrially encoded cytochrome c oxidase II): supportive (mitochondrial, Orphanet) PMID:18245391
- MT-ND4 (mitochondrially encoded NADH dehydrogenase 4): supportive (mitochondrial, Orphanet)
- MT-TW (mitochondrially encoded tRNA tryptophan): supportive (mitochondrial, Orphanet) PMID:23696415
- MT-TF (mitochondrially encoded tRNA phenylalanine): supportive (mitochondrial, Orphanet) PMID:9771776

Identifier: MONDO:0010789
